positive regulation of late endosome to lysosome transport
Sus scrofa, Gene Ontology annotations

Any process that activates or increases the frequency, rate or extent of late endosome to lysosome transport.

Identifier: GO:1902824
Synonyms: up regulation of late endosome to lysosome transport; up-regulation of late endosome to lysosome transport; upregulation of late endosome to lysosome transport
Parent terms: is a regulation of late endosome to lysosome transport; is a positive regulation of vacuolar transport
Regulates: positively regulates late endosome to lysosome transport
Aspect: biological process
Evidence codes: IEA electronic annotation

Genes annotated directly (1):
- STX11 (syntaxin 11): involved in, IEA
